# PMC8391533-cancers-13-03972.nxml--MYC-Associated Target MYC

Organism: Homo sapiens
Source: Enrichr library Rummagene transcription factors
Set type: gene sets mined from supplementary tables of open-access papers
Resource: https://rummagene.com/

Genes (18):
CLASP2, EGFL7, YWHAZ, IQGAP3, THBS1, PAX1, ANKHD1-EIF4EBP3, FBXO11, CIT, FOXP2, PLEKHA1, TPM1, ANPEP, CDH12, DIAPH3, TPX2, CDH13, ANKHD1

Study: PMC8391533
